GO term: hyalurononglucosaminidase activity
Species: Rattus norvegicus
Database: Gene Ontology annotations
Description: Catalysis of the random hydrolysis of (1->4) linkages between N-acetyl-beta-D-glucosamine and D-glucuronate residues in hyaluronate.
Identifier: GO:0004415
Synonyms: hyaluronoglucosaminidase activity
Parent terms: is a hexosaminidase activity
Aspect: molecular function
Evidence codes: IBA biological aspect of ancestor; IEA electronic annotation; ISO sequence orthology; ISS sequence or structural similarity; TAS traceable author statement

Genes annotated directly (9):
- Spam1 (sperm adhesion molecule 1): enables, IEA; IBA; ISO
- Hyal5 (hyaluronoglucosaminidase 5): enables, IEA; IBA
- Hyal1 (hyaluronidase 1): enables, ISO
- Hyal4 (hyaluronidase 4): enables, TAS PMID:10989127; IEA; IBA; ISO
- Hyal2 (hyaluronidase 2): enables, ISS; ISO
- Cemip (cell migration inducing hyaluronidase 1): enables, IEA; ISS; ISO
- Hyal3 (hyaluronidase 3): enables, ISS; ISO
- Hyal6 (hyaluronoglucosaminidase 6): enables, IEA
- Cemip2 (cell migration inducing hyaluronidase 2): enables, ISO

Shown not to apply (4):
- Cemip2 : enables, ISO
- Hyal1 : enables, ISO
- Hyal2 : enables, ISO
- Hyal3 : enables, ISO
